# tRNA aminoacylation

Organism: Saccharomyces cerevisiae S288C
Source: Gene Ontology annotations
Aspect: biological process
Evidence codes: IEA electronic annotation

The chemical reactions and pathways by which the various amino acids become bonded to their corresponding tRNAs. The most common route for synthesis of aminoacyl tRNA is by the formation of an ester bond between the 3'-hydroxyl group of the most 3' adenosine of the tRNA and the alpha carboxylic acid group of an amino acid, usually catalyzed by the cognate aminoacyl-tRNA ligase. A given aminoacyl-tRNA ligase aminoacylates all species of an isoaccepting group of tRNA molecules.

Genes annotated directly: involved in, IEA (8):
GLN4, MSF1, MSE1, ALA1, GUS1, YNL040W, FRS2, THS1

Further genes annotated to more specific terms (33):
AIM10, ARC1, CDC60, CRS1, DED81, DIA4, DPS1, FRS1, GRS1, GRS2, GTF1, HER2, HTS1, ILS1, ISM1, KRS1, MES1, MSD1, MSK1, MSM1, MSR1, MST1, MSW1, MSY1, NAM2,
PET112, SES1, SLM5, TYS1, VAS1, WRS1, YDR341C, YHR020W

Identifier: GO:0043039
Synonyms: aminoacyl-tRNA biosynthesis; aminoacyl-tRNA biosynthetic process; tRNA charging
Parent terms: is a tRNA metabolic process; is a amino acid activation
Child terms with annotated genes: tRNA aminoacylation for protein translation (37); glutaminyl-tRNAGln biosynthesis via transamidation (3)
